Organism: Homo sapiens
Source: DisGeNET, all sources
Class: Disease or Syndrome

Score below 0.1, mostly text-mined (9):
- IL4 (interleukin 4)
- IL10 (interleukin 10)
- LOX (lysyl oxidase)
- RP22 (retinitis pigmentosa 22 (autosomal recessive))
- CCL2 (C-C motif chemokine ligand 2)
- TNF (tumor necrosis factor)
- TNFRSF1A (TNF receptor superfamily member 1A)
- FOXP3 (forkhead box P3)
- BATF3 (basic leucine zipper ATF-like transcription factor 3)

Disease: Hepatic granuloma
UMLS: C0745754
